Organism: Homo sapiens
Source: Enrichr library HuBMAP ASCTplusB augmented 2022
Set type: marker genes of a cell type
Resource: https://hubmapconsortium.github.io/ccf-asct-reporter/

Genes (102):
- ADGRF1 (adhesion G protein-coupled receptor F1)
- ADGRF4 (adhesion G protein-coupled receptor F4)
- ADIRF (adipogenesis regulatory factor)
- AGR2 (anterior gradient 2, protein disulphide isomerase family member)
- ALDH3A1 (aldehyde dehydrogenase 3 family member A1)
- ALOX15 (arachidonate 15-lipoxygenase)
- ALPP (alkaline phosphatase, placental)
- ANKRD22 (ankyrin repeat domain 22)
- ANXA8 (annexin A8)
- ARHGDIB (Rho GDP dissociation inhibitor beta)
- B3GNT3 (UDP-GlcNAc:betaGal beta-1,3-N-acetylglucosaminyltransferase 3)
- BATF (basic leucine zipper ATF-like transcription factor)
- C1QTNF6 (C1q and TNF related 6)
- C6orf132 (chromosome 6 open reading frame 132)
- CAMK2N1 (calcium/calmodulin dependent protein kinase II inhibitor 1)
- CAPS (calcyphosine)
- CDC42EP5 (CDC42 effector protein 5)
- CDC50B (cell division cycle 50 P4-ATPase accessory subunit B)
- CLDN4 (claudin 4)
- CLIC3 (CLIC family member 3)
- CNKSR1 (connector enhancer of kinase suppressor of Ras 1)
- CRACDL (CRACD like)
- CXCL17 (C-X-C motif chemokine ligand 17)
- CXCR5 (C-X-C motif chemokine receptor 5)
- DOK7 (docking protein 7)
- DTX4 (deltex E3 ubiquitin ligase 4)
- DUSP4 (dual specificity phosphatase 4)
- EHF (ETS homologous factor)
- ELF3 (E74 like ETS transcription factor 3)
- EN2 (engrailed homeobox 2)
- EPB41L1 (erythrocyte membrane protein band 4.1 like 1)
- EPN3 (epsin 3)
- FAM174B (family with sequence similarity 174 member B)
- FER1L4 (fer-1 like family member 4 (pseudogene))
- FGD3 (FYVE, RhoGEF and PH domain containing 3)
- FUT3 (fucosyltransferase 3 (Lewis blood group))
- FXYD3 (FXYD domain containing ion transport regulator 3)
- GABBR2 (gamma-aminobutyric acid type B receptor subunit 2)
- GJB2 (gap junction protein beta 2)
- GJB3 (gap junction protein beta 3)
- GJB6 (gap junction protein beta 6)
- GNA15 (G protein subunit alpha 15)
- GPR87 (G protein-coupled receptor 87)
- IDUA (alpha-L-iduronidase)
- IL36RN (interleukin 36 receptor antagonist)
- IQANK1 (IQ motif and ankyrin repeat containing 1)
- IRF6 (interferon regulatory factor 6)
- ITGB6 (integrin subunit beta 6)
- JUNB (JunB proto-oncogene, AP-1 transcription factor subunit)
- KRT16 (keratin 16)
- KRT17 (keratin 17)
- KRT9 (keratin 9)
- LCN2 (lipocalin 2)
- MAPK13 (mitogen-activated protein kinase 13)
- MISP (mitotic spindle positioning)
- MUC20 (mucin 20, cell surface associated)
- MYH14 (myosin heavy chain 14)
- NECTIN4 (nectin cell adhesion molecule 4)
- OAS1 (2'-5'-oligoadenylate synthetase 1)
- OVOL1 (ovo like transcriptional repressor 1)
- PADI1 (peptidyl arginine deiminase 1)
- PHLDA3 (pleckstrin homology like domain family A member 3)
- PIK3C2B (phosphatidylinositol-4-phosphate 3-kinase catalytic subunit type 2 beta)
- PILRA (paired immunoglobin like type 2 receptor alpha)
- PLA2G2F (phospholipase A2 group IIF)
- PLAAT2 (phospholipase A and acyltransferase 2)
- PLEKHA7 (pleckstrin homology domain containing A7)
- PPL (periplakin)
- PROM2 (prominin 2)
- PRSS22 (serine protease 22)
- PTGES (prostaglandin E synthase)
- PTK6 (protein tyrosine kinase 6)
- RAB25 (RAB25, member RAS oncogene family)
- RBBP8NL (RBBP8 N-terminal like)
- RNASE7 (ribonuclease A family member 7)
- RNF223 (ring finger protein 223)
- RP11-350O14.18
- S100A14 (S100 calcium binding protein A14)
- S100P (S100 calcium binding protein P)
- SCEL (sciellin)
- SERINC2 (serine incorporator 2)
- SERPINB5 (serpin family B member 5)
- SLPI (secretory leukocyte peptidase inhibitor)
- SMIM22 (small integral membrane protein 22)
- SORCS2 (sortilin related VPS10 domain containing receptor 2)
- SOWAHB (sosondowah ankyrin repeat domain family member B)
- SRMS (src-related kinase lacking C-terminal regulatory tyrosine and N-terminal myristylation sites)
- ST14 (ST14 transmembrane serine protease matriptase)
- TINAGL1 (tubulointerstitial nephritis antigen like 1)
- TMC4 (transmembrane channel like 4)
- TNS4 (tensin 4)
- TRIM31 (tripartite motif containing 31)
- TTC22 (tetratricopeptide repeat domain 22)
- UGT1A6 (UDP glucuronosyltransferase family 1 member A6)
- UPK1B (uroplakin 1B)
- UPK2 (uroplakin 2)
- UPK3B (uroplakin 3B)
- VGLL1 (vestigial like family member 1)
- VSIG2 (V-set and immunoglobulin domain containing 2)
- WNT10A (Wnt family member 10A)
- WNT6 (Wnt family member 6)
- ZNF750 (zinc finger protein 750)

Gene set: Lipofibroblast Cell Of bladder - Urinary Bladder
